miRNA-mediated gene silencing by mRNA destabilization
Xenopus laevis, Gene Ontology annotations

An RNA interference pathway in which microRNAs (miRNAs) direct the cleavage of target mRNAs. Once incorporated into a RNA-induced silencing complex (RISC), a miRNA base pairing with near-perfect complementarity to the target mRNA will typically direct targeted endonucleolytic cleavage of the mRNA. Many plant miRNAs downregulate gene expression through this mechanism.

Identifier: GO:0035279
Synonyms: gene silencing by miRNA, mRNA cleavage; miRNA-mediated gene silencing, mRNA cleavage; mRNA cleavage involved in gene silencing by microRNA; mRNA cleavage involved in gene silencing by miRNA; mRNA destabilization-mediated gene silencing by miRNA
Parent terms: is a miRNA-mediated post-transcriptional gene silencing; is a mRNA destabilization
Aspect: biological process
Evidence codes: IEA electronic annotation; ISS sequence or structural similarity

Genes annotated directly (3):
- ago2.L (argonaute 2, RISC catalytic component L homeolog): acts upstream of or within, ISS; IEA
- ago2.S (argonaute 2, RISC catalytic component S homeolog): acts upstream of or within, IEA
- cnot7.S (CCR4-NOT transcription complex subunit 7 S homeolog): acts upstream of or within, ISS
